Relations of Homo sapiens SON in MSigDB transcription factor motif sets, through Pathway Commons

SON has its expression controlled by CUX1; ELK1; HNF4A; HOXA5; MAZ; NRF1; PCBP1; RXRB; ZEB1.